Organism: Homo sapiens
Source: Enrichr library DisGeNET
Set type: genes associated with a disease
Resource: https://www.disgenet.org

Genes (19):
CCDC26, CDKN2B-AS1, CLEC11A, KIT, KITLG, LAMTOR2, LYST, MITF, MLPH, MYO5A, OCA2, PAX3, RAB27A, RTEL1, SNAI1, SNAI2, TERT, TYR, TYRP1

Set: Piebaldism
